Organism: Mus musculus
Source: Mouse Genome Informatics, Mammalian Phenotype annotations of single-gene genotypes

Genes whose perturbation gives this phenotype (1):
- Plaat3 (phospholipase A and acyltransferase 3): Plaat3<tm1.1Hsul>/Plaat3<tm1.1Hsul> PMID:19136964

Phenotype: decreased phospholipase A2 level
decrease in the amount of any of the enzymes that hydrolize the acyl group attached to the two-position of phosphoglycerides
Identifier: MP:0012634
Parent terms: is a abnormal phospholipase A2 level; is a decreased enzyme/coenzyme level; is a decreased protein level
